wipf2
Homo sapiens, Harmonizome dataset GeneRIF Biological Term Annotations

WAS/WASL interacting protein family, member 2. This gene encodes a WASP interacting protein (WIP)-related protein. It has been shown that this protein has a role in the WASP-mediated organization of the actin cytoskeleton and that this protein is a potential link between the activated platelet-derived growth factor receptor and the actin polymerization machinery. [provided by RefSeq, Jul 2008] (NCBI Entrez Gene Database, 147179)

Set type: biological term
Association: gene-biological term associations from literature-supported statements describing functions of genes
Measurement: association by literature curation

Genes (4):
EPHB4, MTHFD2, VIM, WIPF2
